mmu-miR-302c-3p
Mus musculus, RegNetwork

Targets (500):
Opcml, Slc6a15, Rsf1, Det1, Tgfbr2, Slc22a23, Relch, Tubb5, Ednrb, Zbtb11, Hnrnpf, Itfg1, Vgll3, Pip4k2a, Abhd16a, Negr1, Tle4, Dync2i1, Zkscan1, Lgi2, Camk2n1, Med13, Lypd6, Rabgap1, Srsf1,
Pkn2, Prdm16, Ddias, Bltp3a, Zbtb43, Rpa2, Csmd3, Scn9a, Ralgps2, Cipc, H3f3a, Pak3, Slco3a1, Mex3c, Mbnl2, Bicd2, Llgl1, Elf4, Eppin, Tfap4, Sox6, Unk, Hesx1, Mink1, Rsbn1l,
Ugcg, Slc36a1, Papola, Rfx4, App, Cd48, Mex3a, Cnr1, Pik3cg, Odz3, Slc16a9, Il6st, Magi3, Rnf38, Retreg3, Tmem87a, Gprc5d, Arl2, Pan3, Gpr150, Esr1, Rubcn, Relb, Fgf16, Rab11a,
Mtus1, Sptlc1, Msh2, Adam17, Rps6ka5, Taf1, Arhgef18, Dpp4, Arhgef9, Agr2, Atg10, Ubn2, Jade2, Cnga2, Hif1an, Hnrnpa2b1, Hivep3, Zfyve26, Dnajc13, Plxnc1, Mmp23, Ccni, Osbpl6, Elovl6, Mefv,
Lefty2, Tom1l2, Tnks2, Mknk2, Synj2, Exoc5, Cadm2, Pomp, Dmrtc2, Rnf6, Rgl1, Tubg1, Map3k14, Nol4, Lmbr1l, Ube2b, Defb41, Rock2, Ccnt2, Lrrc28, Wdfy3, Mllt6, Ms4a4b, Pde3b, Timp4,
Pbx3, Tbl1xr1, Zfp420, Adipor2, Rtn1, Arhgef17, Akap14, Dcaf6, Fat3, Rps6ka1, Lamp2, Rock1, Fcgbp, Zfx, Reps2, Zc3h13, Ddx4, Kin, Necap1, Arid4a, Simc1, Irak2, Bcl11a, 2410002F23Rik, Rfx7,
Abca5, Ppp1r3e, Dennd5b, Trak1, AI316807, Jak1, Tbc1d8b, Rtn4, Lhx6, Ret, Acbd5, Lin28b, Kat6a, Kif26b, Mipol1, Pus3, Rictor, Fam13c, Sar1b, Ubl7, Zfp68, Rabep1, Med1, Prl8a2, Tlcd3a,
Fam220a, Parg, Upf1, Vwc2, Olfm3, Picalm, Cd226, Kmt2e, Asf1a, Ptpn1, Jpt1, Tbxas1, Crtc2, Nfia, Vsx1, Hsd3b4, Baz1a, Ddx39b, A230051N06Rik, Rdx, Ptpn21, Tex55, Ell2, Med12l, BC013529,
Far2, Sez6l, Ubxn1, Tardbp, Ythdf3, Rnf20, Zfp91, Adcyap1, BC037034, Aebp2, Kcnmb2, Rb1cc1, Ldoc1, Bclaf1, Tet3, Bcl7b, Taok1, Vezf1, Ano6, Tac2, Hspa2, Tnfaip1, Nova1, Zfp526, Swt1,
Zfp46, Marchf8, Trim2, Rab6a, Ppp2r3a, Hip1, Oprm1, Arid4b, Prkacb, Rarb, Csnk1g1, Dlgap4, Med13l, Zfp518a, Ezh1, Dync1li2, Crot, Eml6, Snx12, Clock, Pdik1l, Dcun1d1, Egflam, Adam9, Miso1,
Ddx3x, Rbfox1, Lrp2bp, Cxxc5, Xiap, Irf9, Znfx1, Tiparp, Letmd1, Rbl1, Tmem123, Stxbp5, Fabp9, Csprs, Epc1, Zbtb41, Acta1, Hdx, Dnaja2, Gabra3, 4930519G04Rik, Atf2, Pak5, Ift88, Smdt1,
Zc3h6, E2f2, Wnt9b, Nr2c2, Napepld, Smim15, Slc4a8, Cfap58, Smarcc2, E2f7, Slc24a3, Ralgapa1, Zfp367, Pgbd5, Ss18l1, St3gal1, Glod4, Zdhhc17, Nol7, Prl8a9, Ctxn3, Fndc3a, Cdh2, Aldh1a1, Rasa2,
Ptprd, Mtch2, Ankrd52, Mecp2, Nsmce2, Abcd3, Washc3, Ebf2, Nsd1, Ngrn, Tshz3, Celf2, Prdm8, Zfp697, Ubr5, Abca1, Tpk1, Nrarp, Ash1l, Pou4f1, Pramel25, Fbxw11, Ikbkg, Fgd5, Zbtb37,
Myrf, Yod1, Pax6, Mnt, Prim2, Ccnd1, Vash2, Mef2c, Atf6b, Smim26, Agfg2, Vegfd, Anapc5, Gm11437, Zpr1, Atrn, Ncoa6, Cc2d1a, Arf6, Mon1a, Lcor, 9030619P08Rik, Cacul1, Derl2, Syt2,
Cpd, Oas1h, Atp2b2, Cdk19, Scn8a, Cgref1, Hbs1l, Hspa4l, Grhl2, Bahd1, Usp46, Cep350, Zbtb44, Atad2, Uap1, Dll4, Fgf10, Wdr37, Tbr1, Kbtbd8, Tet2, Arpc2, Kif3b, Pld2, Asf1b,
Mtmr3, Rragc, Rbpj, Camta1, Wdr1, Nlrp14, Ppa1, Pcnx1, Suds3, Zfp385a, Lcorl, Igf1r, Ocrl, Tmod2, Syap1, Zfp462, Asb8, Lyg1, Brms1l, Itgb8, Rgmb, Klhl18, Nf1, Thoc7, Kmt5b,
Pdcd4, Ak2, Tnc, Coq2, Gpx7, Pou6f1, Hddc3, Slc6a9, Ppp2r1a, Slc4a7, Rassf2, Rc3h2, Mfap1b, Zfp800, Nek9, Zbtb47, Cfl2, Kpnb1, Pwwp3b, Slc20a1, Pkhd1, Camk1g, Crkl, Ube2q2, Lefty1,
Arhgef3, Vldlr, Nt5c3, Slc2a1, Chchd3, Impact, Izumo1r, Itga9, Zfp952, Cmss1, Tsen15, Rgma, Eif5b, Abr, Sfmbt1, Cct3, Calm1, Tex14, Mtf1, Mkrn1, Cimap1b, Zfp148, Smr2, Sp1, Irf2,
Cox18, Cdkn1a, Arhgef12, Sptbn1, Ccnd2, Mxi1, Zc3h11d, Ppp6c, Osbpl8, Nfib, Fign, Mov10, Zfp827, Unkl, Tsr1, Emx2, Zbtb26, Tmco2, Ddhd1, Lbp, Prdm4, Tnrc6b, Slc38a2, Dhx40, Agps,
Sucla2, Pttg1, Enkd1, Sos1, Zfpm2, Nhsl3, Usp42, Adamts18, Frmd4b, Kmt2a, Cldn2, Dcc, Rpia, Tmtc1, Osbpl3, Capn13, Mmp24, Arih1, Zfp608, Ythdc1, Ralgds, Ubr3, Cyria, Pramel26, Serpine1
